Organism: Danio rerio
Source: Alliance of Genome Resources curated wild-type expression
Aspect: zebrafish anatomy

Genes expressed here (4):
- gnaia (guanine nucleotide binding protein (G protein), alpha inhibiting activity polypeptide a): (Adult, RNA in situ) PMID:22038944
- kcnn1b (potassium calcium-activated channel subfamily N member 1b): (Adult, immunohistochemistry) PMID:24060674
- ora4: (Adult, RNA in situ) PMID:22038944
- trpv4 (transient receptor potential cation channel, subfamily V, member 4): (Adult, immunohistochemistry) PMID:21678526

Structure: crypt olfactory receptor neuron
An olfactory receptor cell with short cilia growing in an invagination bordered by microvilli.  The soma is large and globose located in the apical region of the olfactory epithelium.  The axons project to a single glomerulus mdG2.
Identifier: ZFA:0009360
Synonyms: crypt cell; crypt olfactory sensory neuron; crypt sensory neuron
Parent terms: is a olfactory receptor cell
